Organism: Homo sapiens
Source: CellMarker 2.0
Tissue: Arthrosis
Condition: normal

Marker genes (1):
- IL2RA (interleukin 2 receptor subunit alpha): reported as CD25; experiment (PMID 32115259)

Cell type: Regulatory T(Treg) cell, Arthrosis
Cell Ontology: CL:0000815
Papers: Comprehensive TCR repertoire analysis of CD4 + T-cell subsets in rheumatoid arthritis. Journal of autoimmunity 2020 (PMID 32115259)
